Organism: Mus musculus
Source: miEAA, miRBase Seed family mature

microRNAs (1):
- mmu-miR-7670-5p

microRNA set: UUCAGAU
